GO0051290 protein heterotetramerization
Homo sapiens, miEAA, miRWalk GO mature

microRNAs (28):
hsa-miR-100-5p, hsa-miR-342-3p, hsa-miR-155-5p, hsa-miR-1-3p, hsa-miR-193b-3p, hsa-miR-124-3p, hsa-let-7i-5p, hsa-let-7g-5p, hsa-miR-186-5p, hsa-miR-320a-3p, hsa-let-7a-5p, hsa-miR-106b-5p, hsa-miR-615-3p, hsa-miR-26a-5p, hsa-miR-148b-3p, hsa-miR-425-5p, hsa-miR-192-5p, hsa-miR-484, hsa-miR-26b-5p, hsa-let-7b-5p, hsa-miR-30a-5p, hsa-miR-34a-5p, hsa-miR-24-3p, hsa-miR-98-5p, hsa-miR-877-3p,
hsa-miR-30c-5p, hsa-miR-92a-3p, hsa-miR-335-5p
